Organism: Rattus norvegicus
Source: Gene Ontology annotations
Aspect: biological process
Evidence codes: IEA electronic annotation; ISO sequence orthology; ISS sequence or structural similarity

Genes annotated directly (5):
- Lrrc8a (leucine rich repeat containing 8 VRAC subunit A): involved in, ISS; IEA; ISO
- Lrrc8c (leucine rich repeat containing 8 VRAC subunit C): involved in, ISS; IEA; ISO
- Nme3 (NME/NM23 nucleoside diphosphate kinase 3): involved in, IEA; ISO
- Nme4 (NME/NM23 nucleoside diphosphate kinase 4): involved in, IEA; ISO
- Spast (spastin): involved in, ISS; IEA; ISO

Genes annotated directly: involved in, ISS; ISO (7):
- Lrrc8d (leucine rich repeat containing 8 VRAC subunit D)
- Fignl1 (fidgetin-like 1)
- Ugdh (UDP-glucose 6-dehydrogenase)
- Mat2a (methionine adenosyltransferase 2A)
- Letm1 (leucine zipper and EF-hand containing transmembrane protein 1)
- Nme1 (NME/NM23 nucleoside diphosphate kinase 1)
- Prps2 (phosphoribosyl pyrophosphate synthetase 2)

Genes annotated directly: involved in, ISO (4):
Ins2, Rab11fip3, Twnk, Yme1l1

GO term: protein hexamerization
The formation of a protein hexamer, a macromolecular structure consisting of six noncovalently associated identical or nonidentical subunits.
Identifier: GO:0034214
Synonyms: protein hexamer assembly; protein hexamer biosynthesis; protein hexamer biosynthetic process; protein hexamer formation
Parent terms: is a protein complex oligomerization
